# PLAGL1 (PLAG1 like zinc finger 1)

Organism: Homo sapiens
Source: ChEA3 tissue library, adipose
Content: genes co-expressed with the factor in samples of this tissue

Co-expressed genes (300):
POGZ, ZNF532, GPATCH8, NCBP3, MPHOSPH8, TCF7L2, SRRM1, FAM156A, PHC1, DCAF5, FAM120B, RBM25, PODN, PROSER1, RABL2A, DMTF1, KANSL3, ECHDC2, DDX17, CTDSP2, HP1BP3, PNN, VPS39, INTS3, PHF21A,
PRPF38B, NSUN5P1, SEC31B, GGA2, PER3, RNPC3, TTLL3, ANKHD1-EIF4EBP3, TMEM198B, TRIM66, STX16, PNISR, RBBP6, PHACTR4, ZNF514, MASP2, ZNF662, SERPING1, ARHGEF10, MED14, OGT, GOLGA6L5P, EPB41L2, GATAD1, LHFPL6,
PPP4R1L, ZNF862, LUC7L3, MLLT10, MOB3B, WDFY2, LIMA1, CXCL14, SRRM2, ACIN1, SFSWAP, NCOA7, CEP126, CCDC174, GIT2, YTHDC1, SYNJ1, ARHGAP17, NR2C2, TTC17, CILK1, EZH1, HIF1AN, SPEF2, SLIT3,
TEAD1, TRPV1, NUMB, SUGP2, ZHX2, TNRC6A, FYRD1, MARF1, GOLGA8A, NKTR, CCNG2, TRMT10B, FBXL7, KCTD7, FNBP4, BAZ2A, PPP1R3E, KLF8, GSDMB, CCNL2, NUP214, ABCC5, WIPF2, COPS7B, LUC7L,
UBAP1L, RBM5, ZFC3H1, CEP95, NSRP1, PLEKHH2, ZNF789, NPEPPS, RUNX1T1, DYNC2I1, RP4-800G7.2, SERINC3, KLHL3, PMP22, DDX42, SMARCC2, BICRAL, MEF2D, EP400P1, MAP7D3, SNX1, IGSF10, TRAF5, GOLGA8N, GABRE,
CCDC14, PIAS1, SH3D19, HNRNPH3, GOLGA6L9, COG1, APPL2, CYP4V2, ADAT2, ARNT, FAXDC2, HPS4, MSS51, AHSA2P, ZNF677, NXF1, CCDC149, UPF3A, TRIM52, RABL2B, RCOR3, TIMP2, GOLGA8S, APOD, PRDM2,
ZMAT1, GPRASP1, AFF1, AUTS2, SP2, SMG7, RBFOX2, WAC, WDR19, GABBR1, PRR3, KHDC4, WSB1, BCL6, SUN1, RBPMS, NSD3, ACCS, USP48, WDR27, MYSM1, KAT6B, SP1, ZDHHC6, PABPC1,
FAM13A, NAGK, DAAM2, PRPF3, WASF2, TMEM63A, KLF3, ZNF84, PAN2, LSM14A, UACA, SRSF11, NCOA6, RTF1, CDK5RAP2, C22orf46P, SEC63, DDX46, ALG13, PEAK1, CALCOCO1, APBB2, GOLGA1, SEC24B, LY6G5B,
JMJD7-PLA2G4B, HNRNPUL2, ZNF384, RNF214, SH3KBP1, ZNF326, CCDC191, GOLGA8B, FIGN, RABGAP1, PARP2, SLC35E2B, PARP6, ZNF83, GGA3, PIGG, MTMR11, SNRNP200, NHS, WIPF1, PLSCR4, KDM2A, KHNYN, TENM1, NASP,
BTN2A3P, GOLGA6L4, NMNAT2, ATF7, HNRNPUL1, SIDT2, SMC3, USP4, GOLGA8R, ARHGAP21, KDM3A, SAP30L, HYPK, GGNBP2, MARCHF6, CDK19, NOVA1, HLF, NEK9, SRSF4, GABPB2, OGA, SIN3A, PRP4K, NPHP3,
C6, CWC25, ARHGAP26, PLXDC1, ARID4A, SETD5, PCDHGB7, LAS1L, STARD9, NCOA1, IFT27, DIDO1, ZNF767P, TSSK4, MAMLD1, GAB1, CCNI, ZMYM6, NHSL2, WASH5P, ABI3BP, TLDC2, NEK3, C1orf21, CBFA2T2,
PBX2, RP4-816N1.8, SMARCA2, SLC44A2, EXOSC10, FUS, PIGL, ITSN1, TENT4A, SESTD1, DAB2, MFAP4, FOXJ3, ELF4, MRTFB, KRIT1, FHIP1B, ZKSCAN8, NPIPA1, ENOSF1, CXCL12, TIA1, MRNIP, COL25A1, ZNF33A
